Organism: Mus musculus
Source: miEAA, miRTarBase mature

microRNAs (3):
mmu-miR-692 mmu-miR-199a-5p mmu-miR-3067-5p

microRNA set: Dsg2
